ZNF792 (zinc finger protein 792)
Homo sapiens, ChEA3 tissue library, endocrine glands

Content: genes co-expressed with the factor in samples of this tissue

Co-expressed genes (300):
TASOR, APPL1, MPDZ, VWA8, AGAP1, CNOT1, TBC1D5, DENND1B, EIF4B, PIKFYVE, TGFBR2, TOP2B, EXOC4, JAK2, CYFIP1, MAPK14, RNF216, AKAP11, HERC2, CDC42BPB, VPS13C, PTPRS, ZBTB44, MYCBP2, TLN1,
CEP120, LRP1, BLTP1, RBL2, NOTCH1, BLTP2, ADAR, PARP4, HTT, MBOAT1, ARHGEF12, HUWE1, INVS, ZYG11B, FYCO1, WAPL, ZNF516, WNK1, USP34, AC090094.1, ACTR8, POGK, MTR, ZNF41, BIRC6,
YEATS2, AHNAK, PTPRJ, SPTBN1, PRPF8, ZFYVE9, SPECC1L, THADA, LRBA, NACC2, SH3D19, WDFY3, ECPAS, ENOX2, ROCK2, ITPR2, HECTD1, RANBP2, TCAF1P1, ANKRD30BL, STAT3, AC013264.1, CLDN20, SH3PXD2A, DMXL1,
RABGAP1L, SCAF11, PIK3R1, SPTAN1, HERC3, DENND4C, TMED8, SKIC3, PRKD3, ATL3, SNX14, FBXL4, PRMT3, EFR3A, UBR3, PELI2, HIPK3, TPR, UTRN, CDC42BPA, NSD1, FBXW2, CHD6, GOLGA3, MACF1,
NCOA2, CLASP2, HDLBP, SVEP1, ZNF772, DPYSL2, MAPKAP1, DOCK1, DSTNP1, ATM, MON2, RAB11FIP1P1, ARHGAP10, AC003989.4, TRAPPC9, CTNNA1, TBC1D2B, FOCAD, USO1, ARFGEF1, EXOC2, LNPEP, KDM4C, TRIM35, DMXL2,
DST, ZBTB41, RELCH, FAN1, PHF3, NR2C2, DENND11, RP11-835E18.4, NCOR1, ATP1B1P1, CD93, SLC30A6, PTPRG, TLR4, VPS13A, RP1-179N16.3, EPS15, MANEA, DNAJC13, BMP2KL, TM9SF2, ZZEF1, DYNC1H1, NBAS, LAMC1,
ANXA6, SLFN5, USP22, AKT3, MSL2, PCM1, CEP192, ZNF704, ZDHHC21, DAG1, WDR7, HERC1, CAND1, PREX1, SNX33, TMLHE, TASOR2, ALPK1, ARID1B, ETV6, INPP4A, MBTPS1, HSPG2, PDGFRB, H6PD,
PRR14L, AGO1, DNAJC10, ZNF678, AC003989.3, KIF13A, NSFP1, SMAD4, PDXK, KIAA0825, JADE2, RBM12B, SCARB2, SLAIN1, SETBP1, TACC1, PAFAH1B1, RAP2A, PTPN13, IPO8, MYLK, TNS3, EIF2AK4, ABLIM1, PARD3B,
PTK2, KLF13, NCKAP1, USP9X, SH3TC1, POLR2M, EPRS1, RALGAPA2, SPIDR, HLA-DPB2, AGPS, TLN2, CBX5, MYOF, DDX60L, RASA1, GOLGB1, ADD1, FKBP9, ZNF518B, TMEM63A, EDEM1, ALKBH5, BMPR2, G3BP1,
MED13L, SPTLC2, PKD2, KBTBD11, MED28P3, NBN, GSK3B, ERCC6, LRP5, PCDHGB9P, CLOCK, PCDHGB3, MAB21L2, TMEM65, CDK13, RELN, TNRC18, CPLANE1, EGFR, ZXDA, RASA3, FER, YBX1P3, FBXO42, USP24,
CTD-2566J3.2, RP11-162G10.1, AFDN, FAT4, ZNF507, SP1, ACAP2, PPP4R3B, SETX, DDX10P1, UBE2CP1, VWF, TMEM245, IDE, RP5-1041C10.3, PPP1R8P1, ZNF510, PDCD6IP, MPRIP, ZXDC, PATJ, USP25, FLNB, MRTFB, GIMAP6,
MARF1, ATP8B1, RP11-632K20.7, HMGB3P4, ZNF106, RP11-289A15.1, EDDM3CP, LRRC18, TBC1D8, RP3-525L6.2, DNAJC14, POLG, PDS5A, UNC13B, LAMA2, PBRM1, ATR, ACER2, TAS2R64P, ASAP2, ITPRIPL2, CCDC50, COPA, MPZL1, FGD6
